a-ATM (Ab-3) (ATM)
Homo sapiens, Harmonizome dataset NURSA Protein Complexes

Set type: protein complex
Association: protein-protein complex associations by identification of protein in complex recovered using IP-MS
Measurement: protein complex by immuno-precipitation followed by mass spectrometry

Genes (117):
RPL10A ACTC1 RACGAP1 HSP90AB1 VIM RPL7 SF3B2 EEF2 NDRG1 HSPA1B RPL6 PARP1 MYH9 RUVBL1 EEF1A2 ACADVL RPS27A HSPA6 ACTN3 EXOSC6 EIF4A3 GTF2I FIP1L1 TKT PRDX1
TPI1 TUBA1B PGK1 RPL19 SF3B1 NUMA1 P4HB TUBB RBM25 PGAM1 EIF2S1 EIF4A2 NONO SMARCB1 HSPA8 HNRNPD DHX9 MAD1L1 CCT3 DDX3Y MATR3 ANXA1 PCBP2 DDX5 DDX17
HCFC1 HSPA4 RAD50 HSPA5 RAB33B PTBP1 MVP XRCC6 GPI KHSRP SEPTIN2 HSP90B1 HSPB1 SFPQ TARDBP EEF1D GAPDH ALDOA SMC2 PCNA PRDX2 POLG U2AF1 ENO1 KPNB1
LDHA HNRNPC HNRNPU HNRNPK CCAR2 PCBP1 SF3B3 LMNA RPLP0 HNRNPA1 DDB1 CCT8 LIMD1 BUB3 SF3A1 HSP90AA1 GATAD2B EEF1A1 TOP2B ATM HSPA1L C4B SNRPA1 VCP HSPD1
NACA UBA1 ANXA2 PKM MUC16 PLIN3 RBMXL1 YWHAZ TUBA3E ACTB ACOXL SH3GL1 MSH2 NUCLEOLIN CCT5 LDHB KPNA1
